microRNA set: NONHSAG039591
Species: Homo sapiens
Database: miEAA, NPInter mature

microRNAs (20):
hsa-miR-103a-2-5p, hsa-miR-1224-3p, hsa-miR-129-5p, hsa-miR-132-3p, hsa-miR-140-3p, hsa-miR-151a-3p, hsa-miR-151b, hsa-miR-182-3p, hsa-miR-212-5p, hsa-miR-22-3p, hsa-miR-28-3p, hsa-miR-3139, hsa-miR-330-3p, hsa-miR-338-3p, hsa-miR-33a-3p, hsa-miR-33b-3p, hsa-miR-378c, hsa-miR-423-5p, hsa-miR-433-3p, hsa-miR-708-3p
